# positive regulation of keratinocyte migration

Organism: Homo sapiens
Source: Harmonizome dataset GO Biological Process Annotations 2025
Set type: biological process
Association: gene-biological process associations from curated gene annotations
Measurement: association by literature curation

Any process that activates or increases the frequency, rate or extent of keratinocyte migration. (Gene Ontology, GO_0051549)

Genes (10):
ADAM9, ARF6, EPB41L4B, FGF10, FGF7, IQSEC1, MAP4K4, MAPRE2, MMP9, MTOR

Link: http://amigo.geneontology.org/amigo/term/GO:0051549
